Organism: Homo sapiens
Source: miEAA, miRTarBase mature

microRNAs (14):
hsa-miR-10a-5p, hsa-miR-10b-5p, hsa-miR-1277-5p, hsa-miR-149-5p, hsa-miR-190a-3p, hsa-miR-197-3p, hsa-miR-2681-5p, hsa-miR-320a-3p, hsa-miR-382-5p, hsa-miR-410-3p, hsa-miR-495-5p, hsa-miR-5011-5p, hsa-miR-5683, hsa-miR-744-5p

microRNA set: ZNF318
